Set: regulation of phosphatidylinositol 3-kinase activity
Species: Homo sapiens
Database: Harmonizome dataset GO Biological Process Annotations 2023
Description: Any process that modulates the frequency, rate or extent of phosphatidylinositol 3-kinase activity, the catalysis of the transfer of a phosphate group, usually from ATP, to an inositol lipid at the 3' position of the inositol ring. (Gene Ontology, GO_0043551)
Link: http://amigo.geneontology.org/amigo/term/GO_0043551
Set type: biological process
Association: gene-biological process associations from curated gene annotations
Measurement: association by literature curation

Genes (35):
AMBRA1, ATG14, CCL19, CCL21, CCR7, CD19, DAB2IP, EPHA8, FGF2, FGFR3, FGR, FLT1, FLT3, IRS1, KIT, NOD2, P2RY12, PDGFB, PDGFRA, PDGFRB, PIK3IP1, PIK3R1, PIK3R2, PIK3R3, PIK3R4,
PRKD1, PTK2, PTK2B, RUBCN, TEK, TGFB1, TIPE3, WASHC1, WDR81, WDR91
